Organism: Schizosaccharomyces pombe
Source: Gene Ontology annotations
Aspect: biological process
Evidence codes: ISO sequence orthology

Genes annotated directly (1):
- inp2 (myosin-binding vezatin family protein Inp2): involved in, ISO

GO term: peroxisome inheritance
The acquisition of peroxisomes by daughter cells from the mother cell after replication. In Saccharomyces cerevisiae, the number of peroxisomes cells is fairly constant; a subset of the organelles are targeted and segregated to the bud in a highly ordered, vectorial process. Efficient segregation of peroxisomes from mother to bud is dependent on the actin cytoskeleton, and active movement of peroxisomes along actin filaments is driven by the class V myosin motor protein, Myo2p.
Identifier: GO:0045033
Parent terms: is a peroxisome organization; is a organelle inheritance
